Disease: inherited metabolic disorder
Species: Danio rerio
Database: Alliance of Genome Resources disease annotations
Description: A disease of metabolism that is characterized by enzyme deficiency or accumulation of enzymes or toxins which interfere with normal function due to inherited enzyme abnormality.
Identifier: DOID:655
Synonyms: Inborn Errors of Metabolism; inborn metabolism disorder; Inborn Metabolism Error; metabolic hereditary disorder; metabolism, inborn errors
Parent terms: is a disease of metabolism; is a genetic disease
Child terms with annotated genes: aceruloplasminemia (1); vitamin metabolic disorder (26); pyrimidine metabolic disorder (3); congenital nonspherocytic hemolytic anemia 4 (2); congenital nonspherocytic hemolytic anemia 5 (1); congenital secretory chloride diarrhea 1 (2); familial hypocalciuric hypercalcemia (4); congenital secretory sodium diarrhea 3 (1); infantile hypercalcemia 2 (2); infantile hypercalcemia 1 (1); hyposulfatemia with skeletal dysplasia (1); poor metabolism of thiopurines (3); trimethylaminuria (3); warfarin resistance (3); warfarin sensitivity (2); immunoglobulin light chain amyloidosis (2); aromatase excess syndrome (2); dopamine beta-hydroxylase deficiency (4); type 1 diabetes mellitus 2 (5); hyperphosphatemic familial tumoral calcinosis (4); sepiapterin reductase deficiency (2); congenital leptin deficiency (2); isolated elevated serum creatine phosphokinase levels (3); isolated hyperchlorhidrosis (1); overhydrated hereditary stomatocytosis (1); Gordon Holmes syndrome (3); Greenberg dysplasia (1); familial erythrocytosis 8 (1); enterokinase deficiency (1); immunodeficiency 43 (2); porphyria (31); plasma protein metabolism disease (18); bilirubin metabolic disorder (67); carbohydrate metabolic disorder (1516); lipid metabolism disorder (671); lysosomal storage disease (470); progeria (18); renal tubular transport disease (101); purine-pyrimidine metabolic disorder (39); mitochondrial metabolism disease (326); metal metabolism disorder (94); N Acetyltransferase Deficiency (1); Familial Amyloidosis (21); Hereditary Hyperbilirubinemia (12); Metabolic Brain Diseases, Inborn (282); Amino Acid Transport Disorders, Inborn (5); peroxisomal disease (59); cerebral amyloid angiopathy (9); amino acid metabolic disorder (298)
Further genes annotated only to more specific terms: 2583
Evidence codes: IEA electronic annotation

Associated genes (65):
- acp2 (acid phosphatase 2, lysosomal): implicated via orthology, IEA based on ACP2 (Hsa)
- adipoqa (adiponectin, C1Q and collagen domain containing, a): implicated via orthology, IEA based on ADIPOQ (Hsa)
- adipoqb (adiponectin, C1Q and collagen domain containing, b): implicated via orthology, IEA based on ADIPOQ (Hsa)
- apoa1a (apolipoprotein A1a): marker via orthology, IEA based on APOA1 (Hsa)
- apoa1b (apolipoprotein A1b): marker via orthology, IEA based on APOA1 (Hsa)
- ca5a (carbonic anhydrase 5a): implicated via orthology, IEA based on CA5A (Hsa)
- calr (calreticulin): implicated via orthology, IEA based on CALR (Hsa)
- calr3a (calreticulin 3a): implicated via orthology, IEA based on CALR (Hsa)
- ces2a (carboxylesterase 2a): implicated via orthology, IEA based on CES1 (Hsa)
- chia.1 (chitinase, acidic.1): implicated via orthology, IEA based on CHIT1 (Hsa)
- chia.2 (chitinase, acidic.2): implicated via orthology, IEA based on CHIT1 (Hsa)
- chia.3 (chitinase, acidic.3): implicated via orthology, IEA based on CHIT1 (Hsa)
- chia.4 (chitinase, acidic.4): implicated via orthology, IEA based on CHIT1 (Hsa)
- chia.5 (chitinase, acidic.5): implicated via orthology, IEA based on CHIT1 (Hsa)
- cst3 (cystatin C (amyloid angiopathy and cerebral hemorrhage)): implicated via orthology, IEA based on CST3 (Hsa)
- cyp2y3 (cytochrome P450, family 2, subfamily Y, polypeptide 3): implicated via orthology, IEA based on CYP2B6 (Hsa), CYP2C19 (Hsa)
- ddc (dopa decarboxylase): implicated via orthology, IEA based on DDC (Hsa)
- epx (eosinophil peroxidase): implicated via orthology, IEA based on MPO (Hsa)
- f10 (coagulation factor X): marker via orthology, IEA based on F10 (Hsa)
- f2 (coagulation factor II, thrombin): marker via orthology, IEA based on F2 (Hsa)
- fdft1 (farnesyl-diphosphate farnesyltransferase 1): implicated via orthology, IEA based on FDFT1 (Hsa)
- fga (fibrinogen alpha chain): implicated via orthology, IEA based on FGA (Hsa)
- fmo5 (flavin containing dimethylaniline monoxygenase 5): implicated via orthology, IEA based on FMO3 (Hsa)
- gphna (gephyrin a): implicated via orthology, IEA based on GPHN (Hsa)
- gphnb (gephyrin b): implicated via orthology, IEA based on GPHN (Hsa)
- gsna (gelsolin a): implicated via orthology, IEA based on GSN (Hsa)
- gsnb (gelsolin b): implicated via orthology, IEA based on GSN (Hsa)
- hadh (hydroxyacyl-CoA dehydrogenase): implicated via orthology, IEA based on HADH (Hsa)
- hagh (hydroxyacylglutathione hydrolase): implicated via orthology, IEA based on HAGH (Hsa)
- hsd11b2 (hydroxysteroid 11-beta dehydrogenase 2): implicated via orthology, IEA based on HSD11B2 (Hsa)
- itpa (inosine triphosphatase (nucleoside triphosphate pyrophosphatase)): implicated via orthology, IEA based on ITPA (Hsa)
- kcnj16a (potassium inwardly rectifying channel subfamily J member 16a): implicated via orthology, IEA based on KCNJ16 (Hsa)
- ldhba (lactate dehydrogenase Ba): implicated via orthology, IEA based on LDHB (Hsa)
- ldhbb (lactate dehydrogenase Bb): implicated via orthology, IEA based on LDHB (Hsa)
- ldhd (lactate dehydrogenase D): implicated via orthology, IEA based on LDHD (Hsa)
- lepr (leptin receptor): implicated via orthology, IEA based on LEPR (Hsa)
- lig1 (DNA ligase 1): implicated via orthology, IEA based on LIG1 (Hsa)
- ltc4s (leukotriene C4 synthase): implicated via orthology, IEA based on LTC4S (Hsa)
- lyset (lysosomal enzyme trafficking factor): implicated via orthology, IEA based on LYSET (Hsa)
- lyz (lysozyme): implicated via orthology, IEA based on LYZ (Hsa)
- mc2r (melanocortin 2 receptor): implicated via orthology, IEA based on MC2R (Hsa)
- mlycd (malonyl-CoA decarboxylase): implicated via orthology, IEA based on MLYCD (Hsa)
- mmab (metabolism of cobalamin associated B): implicated via orthology, IEA based on MMAB (Hsa)
- mpx (myeloid-specific peroxidase): implicated via orthology, IEA based on MPO (Hsa)
- ndufs1 (NADH:ubiquinone oxidoreductase core subunit S1): implicated via orthology, IEA based on NDUFS1 (Hsa)
- ndufs2 (NADH:ubiquinone oxidoreductase core subunit S2): implicated via orthology, IEA based on NDUFS2 (Hsa)
- nr3c1 (nuclear receptor subfamily 3, group C, member 1 (glucocorticoid receptor)): implicated via orthology, IEA based on NR3C1 (Hsa)
- phykpl (5-phosphohydroxy-L-lysine phospho-lyase): implicated via orthology, IEA based on PHYKPL (Hsa)
- shpk (sedoheptulokinase): implicated via orthology, IEA based on SHPK (Hsa)
- si:dkey-239i20.2 (si:dkey-239i20.2): implicated via orthology, IEA based on FMO3 (Hsa)
- si:dkey-239i20.4 (si:dkey-239i20.4): implicated via orthology, IEA based on FMO3 (Hsa)
- si:zfos-411a11.2 (si:zfos-411a11.2): implicated via orthology, IEA based on CYP2B6 (Hsa), CYP2C19 (Hsa)
- slc13a3 (solute carrier family 13 member 3): implicated via orthology, IEA based on SLC13A3 (Hsa)
- slc16a1a (solute carrier family 16 member 1a): implicated via orthology, IEA based on SLC16A1 (Hsa)
- slc16a1b (solute carrier family 16 member 1b): implicated via orthology, IEA based on SLC16A1 (Hsa)
- slc22a21 (solute carrier family 22 member 21): implicated via orthology, IEA based on SLC22A5 (Hsa)
- slc22a5 (solute carrier family 22 member 5): implicated via orthology, IEA based on SLC22A5 (Hsa)
- slc25a19 (solute carrier family 25 member 19): implicated via orthology, IEA based on SLC25A19 (Hsa)
- slc28a1 (solute carrier family 28 member 1): implicated via orthology, IEA based on SLC28A1 (Hsa)
- sqor (sulfide quinone oxidoreductase): implicated via orthology, IEA based on SQOR (Hsa)
- suox (sulfite oxidase): implicated via orthology, IEA based on SUOX (Hsa)
- tbx19 (T-box transcription factor 19): implicated via orthology, IEA based on TBX19 (Hsa)
- tpk1 (thiamin pyrophosphokinase 1): implicated via orthology, IEA based on TPK1 (Hsa)
- ttr (transthyretin (prealbumin, amyloidosis type I)): implicated via orthology, IEA based on TTR (Hsa)
- uqcrb (ubiquinol-cytochrome c reductase binding protein): implicated via orthology, IEA based on UQCRB (Hsa)
